ID1 (Homo sapiens): relations recorded in MSigDB transcription factor motif sets

ID1 has its expression controlled by AR; ATF1; ATF2; ATF3; ATF4; CREB1 [PMID 10872467, 11027551, 11840323, 18160048, 21486943, 27128622]; E4F1; FOXA1; FOXA2; FOXI1; FOXJ1; FOXJ2; FOXO4; HMX1; HNF4A; JUN; LMO2; MAX; MAZ; MEIS1; MYC; MYOD1; NR2F2; PITX2; REPIN1.
ID1 has its expression controlled by SOX5; TCF3; YY1.